Phenotype: Monorchism
Species: Homo sapiens
Database: Human Phenotype Ontology gene annotations
Description: Having only one testis in the scrotum.
Identifier: HP:0030868
Synonyms: Monorchidism
Parent terms: is a Abnormal testis morphology

Genes with this phenotype in their diseases (1):
- TCTN3 (tectonic family member 3): Orofaciodigital syndrome type 4 (ORPHA:2753, very frequent)
